Organism: Mus musculus
Source: miEAA, miRWalk GO mature

microRNAs (6):
- mmu-miR-375-3p
- mmu-miR-124-3p
- mmu-miR-425-5p
- mmu-miR-203-3p
- mmu-miR-92a-3p
- mmu-miR-17-5p

microRNA set: GO0030850 prostate gland development
